# tetralogy of fallot

Organism: Homo sapiens
Source: Harmonizome dataset HPO Gene-Disease Associations
Set type: phenotype
Association: gene-phenotype associations by mapping disease genes to disease phenotypes
Measurement: association by data aggregation

OMIM mapping confirmed by DO. [LS]. (Human Disease Ontology, DOID_6419)

Genes (80):
HOXD13, TBX1, SEMA3E, SALL1, UFD1, RPL11, GTF2I, GJA5, FANCM, BRCA2, CCDC22, FANCG, ERCC4, GABRD, FANCL, PQBP1, NR2F2, RBM10, EHMT1, BAZ1B, GATA4, JAG1, NOTCH1, MKKS, RAB23,
ALX3, FOXF1, GDF1, FANCD2, ELN, SKI, PRDM16, FANCB, HIRA, FANCE, TBL2, CLIP2, PALB2, SKIC3, FANCA, HIBCH, EOGT, SLX4, ARVCF, SF3B4, WASHC5, SALL4, COX7B, PIGL, RNU4ATAC,
RBPJ, FIG4, FOXC2, GATA6, GATA5, STRA6, COL2A1, COMT, ARHGAP31, BRIP1, RFC2, NKX2-5, CHD7, FANCI, RAD51C, FANCF, ZFPM2, CITED2, CHRM3, LIMK1, GP1BB, FANCC, DOCK6, RBM8A, SHH,
GTF2IRD1, KCNAB2, ROR2, DDX11, WT1

Link: http://compbio.charite.de/hpoweb/showterm?id=HP:0001636
